Disease: autosomal dominant dyskeratosis congenita 3
Species: Homo sapiens
Database: Alliance of Genome Resources disease annotations
Description: A dyskeratosis congenita that has material basis in an autosomal dominant mutation of the TINF2 gene on chromosome 14q12.
Identifier: DOID:0070018
Synonyms: DKCA3
Parent terms: is a Autosomal Dominant Dyskeratosis Congenita
Evidence codes: IAGP association of genotype and phenotype

Associated genes (1):
- TINF2 (TERF1 interacting nuclear factor 2): implicated, IAGP
